GO term: vesicle docking activity
Species: Schizosaccharomyces pombe
Database: Gene Ontology annotations
Description: The binding activity of a protein that directly mediates the stable attachment of a transport vesicle to a target membrane, bringing the two membranes into close apposition.
Identifier: GO:0160321
Parent terms: is a membrane-membrane adaptor activity
Aspect: molecular function
Evidence codes: ISO sequence orthology; ISS sequence or structural similarity

Genes annotated directly (2):
- mso1 (exocytic docking protein Mso1): enables, ISO
- sec1 (SNARE-binding protein Sec1): enables, ISS
